Gene list: hepatocyte proliferation (GO:0072574)
Species: Danio rerio
Database: FishEnrichr library GO Biological Process GeneRIF
Set type: genes linked to the term through PubMed papers that mention both

Genes (10):
- cnr1 (cannabinoid receptor 1)
- cnr2 (cannabinoid receptor 2)
- dre-mir-9-1 (microRNA 9-1)
- grna (granulin a)
- id2a (inhibitor of DNA binding 2a)
- mir145 (microRNA 145)
- psmd10 (proteasome 26S subunit, non-ATPase 10)
- tbx2b (T-box transcription factor 2b)
- tomm22 (translocase of outer mitochondrial membrane 22 homolog (yeast))
- vegfaa (vascular endothelial growth factor Aa)
